Ammonium transporter Rh type A (RHAG)
Therapeutic Target Database, literature-reported target

Gene: RHAG
Synonyms: Rhesus blood group-associated glycoprotein; Rhesus blood group-associated ammonia channel; Rhesus blood group family type A glycoprotein; Rh50A; Rh type A glycoprotein; Rh family type A glycoprotein; RH50; Erythrocyte plasma membrane 50 kDa glycoprotein; Erythrocyte membrane glycoprotein Rh50; CD241
Function: Associated with rhesus blood group antigen expression. May be part of an oligomeric complex which is likely to have a transport or channel function in the erythrocyte membrane. Involved in ammonia transport across the erythrocyte membrane. Seems to act in monovalent cation transport.

Drugs by highest clinical status
Investigative: [14C]methylamine (modulator)
